# Septofimbrial nucleus

Organism: Mus musculus (genes given as human orthologs)
Source: Harmonizome dataset Allen Brain Atlas Adult Mouse Brain Tissue Gene Expression Profiles
Set type: tissue
Association: gene-tissue associations by differential expression of gene across tissues
Measurement: gene expression by in situ hybridization

High expression (752):
GRK5, SAXO4, MAN1A1, XPR1, RERG, SMURF2, KIAA0753, EPHX2, EDN1, SRD5A2, IDH2, CSNK1G1, TSKU, NAB1, PALMD, CRHR2, LZTS1, ZNF205, TAAR9, MYO10, POSTN, CARF, CIB1, TPRKB, TRPC4,
PARP4, GLP1R, C1orf115, CLIC4, FAM216B, MLF1, SNTG1, DLG3, PDLIM7, RRM2, EPHA3, RIPOR2, UTS2, HEY1, AK7, PTPN11, C2orf69, MUSK, CYTH2, KLHL38, EEIG1, USP18, NSUN7, ECI1, ZDHHC7,
RHPN1, SREBF1, CUZD1, U2SURP, ADGRB3, GANAB, RIBC2, FBXL13, TMED7, C5, SYNJ2BP, TTC21A, UHRF2, SLC22A2, NAAA, FGFBP1, DIAPH1, ID4, CDH26, MET, NLRC5, CHRNA9, PRKG2, TMEM131L, SMIM5,
IGDCC3, XKR9, MATN2, ING2, IL10RA, NHS, MAK, SYT14, RSPO1, PRLR, SPATA18, GRTP1, LRRC36, CCDC157, BAHCC1, SERINC5, CSRNP3, SOX2, PTPDC1, CCR10, MORC1, TSPAN4, PPT1, CCNA2, TREM2,
CLEC18B, RNFT1, TBXT, TMEM212, EGR4, CLEC4D, ZNF507, FUT7, TWF1, EFS, DRC9, ADAM12, C20orf96, LRRFIP1, GNAI1, CNMD, GPX8, PLCE1, GALNT16, RAVER1, TCF12, LRATD1, CHST2, CXCL6, CACNG5,
WHRN, CFAP44, GABRG3, CACNA2D2, SEMA5A, ANO1, CDH11, ADH1C, ZIC5, NTF3, CDKL3, PNP, ODF1, TMT1A, KHDRBS1, GSTM2, HTR2B, DOCK7, NALCN, NXN, KCTD12, MAP3K19, TRIO, LATS2, EZR,
SSH1, INS, MYO5B, CFAP100, TTLL8, APOLD1, UBXN10, LPAR6, ABCA9, KCNG3, PLD5, ARHGAP10, PTN, SSPN, ANO2, FANCI, KIF9, CLU, P2RX1, TSNAXIP1, CNNM2, DXO, HNRNPH3, ASCL1, TGFB2,
TEKT1, ZNF521, PIDD1, GULP1, FLNA, CATSPERD, DNAH2, UGT8, HUNK, F13A1, DALRD3, CD9, CHD1, RGS20, DUOX1, F5, TRHDE, CFAP95, ATAD5, NEURL1, ACACB, ENO4, CFAP126, STEAP1, WFDC9,
GSTK1, DNAH12, PITPNM3, PLA2G4F, SLC32A1, EFNA4, SPG21, KL, SPESP1, RDH5, ADGRD1, TSGA10, PDE3A, STAG2, RBM28, CCND2, ZMYM2, ZNF595, ETFA, HNRNPR, DNAAF3, EOMES, CDH8, SERPINI2, CPNE8,
DGKG, FAM151B, COL4A4, TM4SF1, MNX1, PRR32, MFRP, ALPL, PRKCA, UQCC6, ITGB2, TAP2, SLC2A1, ACP7, CFAP141, MAPK15, MYCBPAP, SOCS3, CCDC78, NMRAL1, DNALI1, DNAI4, SFT2D1, CD93, SRCAP,
GHR, SPNS2, CIB4, COL9A3, IZUMO1, SYT6, CXCL12, SHISA6, FAM3B, SP8, CFAP43, POLE4, CFAP20, FRMD8, TRPM3, KICS2, ACAA2, EML3, MOB3B, MGMT, WWC1, FSCN3, MROH7, TK1, E2F5,
RALYL, SULF2, ANTXR1, MVB12B, FZD7, USF1, FLCN, NTRK2, SCARF1, DUSP13B, SLC35F1, RGS2, GABRA2, LPAR1, RAD9B, LCA5, VAV2, OR52H1, RAPGEF3, SLC8A1, ARPC5, GOT1L1, TPST1, MRTFA, PPP1R14C,
NECAB2, COTL1, LRP2, LAMC3, GPR153, NLGN1, MAP3K1, LIMD1, THBS2, VWDE, CDHR4, LRRK2, SMPDL3A, FGFRL1, PHF5A, GNG5, EPCIP, PPDPF, FZD4, CASD1, ANKRD29, FOXJ1, OR4K5, GNA14, CTSC,
PDLIM4, COL9A1, CFAP65, ECRG4, FUBP1, MOSPD2, EBF3, PHC3, NRP2, VIT, FAM229B, CLDN1, CNNM1, REV3L, CLIC3, AQP1, WFDC2, SPAG8, RNF145, PLTP, TRANK1, INSRR, DRC1, COL8A2, MNMIP1,
CEP63, ACTR3, CEMIP2, PBXIP1, LZIC, DOCK10, CPA6, PDE9A, CAPSL, CXCR4, DDX18, MC3R, XPO1, MKI67, MZF1, DBN1, SPIC, SPEF1, CCDC177, ARHGEF28, DYNLRB2, B2M, GALNT2, OPHN1, TAP1,
FANK1, CCDC80, SPAG16, MRPL41, HPGD, CA14, PHACTR2, LAMA3, TXNIP, CETN2, RARRES2, CLEC5A, GM2A, AFP, OTOP1, NECAB1, ENKUR, C16orf90, CFAP91, DPEP1, DDX50, TSPAN15, TSPAN33, SLC44A1, DYNLT4,
ITM2C, DCHS1, CHST10, DRC11, CFAP69, FOLR1, PNRC2, CFAP206, C11orf87, LIAT1, ANKRD39, JAM3, TMEM107, KCNK7, TRO, COL23A1, FER, GFRA2, BFSP2, TTR, POLK, PUS10, FADS1, GNB4, DDR2,
ACADM, KCNMB1, NEURL2, SBF2, HDGFL3, RNASE4, PGAP1, ACADSB, CLDN2, DRC7, C10orf90, ZIC2, CCDC169-SOHLH2, DNAJC13, RNPEP, DAPP1, RYR3, MCUB, MAT2A, AP2A1, THBS4, TPH1, IMP4, CTPS1, PTPN5,
PGPEP1L, MAGEL2, ADAP2, N4BP3, HENMT1, CIMIP4, PIANP, MDGA2, RGCC, FAM185A, CEP128, ANKUB1, HACL1, GNAL, COL15A1, FADS2, GZMA, IL18RAP, LPO, SLC24A5, SIN3B, CALML4, C1QA, TNFSF15, KRT18,
C1QTNF3, AQP2, CMTM7, UTP18, PTCHD1, TBL3, PTER, DNAH7, CAB39L, GLB1L3, CD82, SP2, EMCN, DTX3, SOX4, NEU3, FXYD1, FAM110A, DLG2, SNX9, PFN1, GPR88, SYT7, FOXF1, FRMPD4,
LRRC46, VSIG10, DLX6, GPHN, IAH1, GK, TFE3, APOBEC3B, AGO3, GJA1, SLC43A3, NLRP2, CD55, DAPK1, CENPN, PTPN13, TG, ARHGAP42, ANKFN1, NXPH1, C17orf75, WDR86, FNDC3B, ZIC1, TRARG1,
RBP1, PNISR, FBRSL1, CFH, COX18, COL8A1, HMMR, SLC16A13, PTPRS, HNRNPC, ODAD1, GABRB3, GFER, IVNS1ABP, SAXO2, TMEM67, SORBS3, TMEM245, SLK, DDR1, GLI2, SST, MIEF2, SRSF9, HS3ST2,
RNASET2, CHUK, SLC50A1, SRSF1, ABR, CACNG8, FAM53C, KAT6A, ARL4D, VAX1, TASOR, PTPN2, FHAD1, NDNF, HEXB, ARHGAP39, CA9, PRRC2C, SNTB1, GPRASP3, SYS1, GRK1, OS9, C3, TIAL1,
LBR, PABPN1, GDF5, HNRNPU, EGFL7, RIC8B, IDO2, GALNT13, NDP, SPRED3, ACE, NID2, TMEM237, HEMK1, ABCG8, SORCS1, CD300E, CYLD, HOMER2, MLLT3, MSH3, RPS6KA2, IL17RE, LRRC43, CCND3,
ZNF280C, TPCN2, PCOLCE2, AVPR1A, RAB8B, LOC100652824, TTC16, DOCK4, B3GAT1, RBM45, GNAT3, ZFP36, ARHGAP25, BOK, DLX1, SIRT7, KLHDC7A, SMC6, CLK1, CCDC187, P4HB, ODAD4, CEP70, COL1A2, INPPL1,
AKNA, TBPL1, USP19, CD63, DNHD1, CYP2C18, SPG11, GCNT3, PNOC, TPX2, UBE2U, AGPAT4, IGFBP2, PLEKHG2, ACVR1, ARPC2, AKAP7, SMPD3, UNC5B, KCNIP2, INPP4B, SLC5A3, AASS, TTC12, CSRP1,
RAC1, PDGFRA, CHMP1B, TRMT1, GLB1L2, LGALS3BP, GPX2, SLC1A2, DGKB, STRN, TMPRSS6, MSI1, ENDOG, ZNF711, ERICH6B, TBL1X, C1orf50, NIM1K, TRAF3IP2, STEAP4, SOX8, ABCA4, USP2, CASP2, FAM117A,
SLC17A9, SPATA7, MYO7A, TCN2, MMP1, OR4N5, APOF, TRPV4, VIM, LSAMP, ADRA2A, TNIK, MMP14, NAGPA, ALDH2, ARHGEF40, NUPR2, TCEAL6, TMED9, ST6GALNAC2, OR51I1, SELENBP1, TMEM33, ZSWIM5, OR8I2,
UBE2D2, RALGDS, HLTF, SNAI3, SPATA13, CRB1, SH3BP4, SNX24, PROM2, VSIR, GAMT, C10orf53, WDR43, ARID3B, GRIP1, RASAL2, NDOR1, RASSF9, CDH17, HSPG2, MAPKBP1, NKAIN4, ADHFE1, NEDD1, ELOVL7,
EIF3E, SS18, ZFYVE21, HILPDA, GPR155, SYT10, HNRNPH1, OOSP2, POLA1, FXR2, ST8SIA3, SLC16A9, CERS4, POLR1F, LVRN, PCDHGA10, AJAP1, NAGLU, LTK, PPP1R12A, PGPEP1, DSTN, MSX1, IP6K2, SLC37A1,
TAFA5, C21orf91

Low expression (677):
GPR61, BFAR, ZNF354C, WASHC4, BRICD5, PDZK1, ADGRG2, GATAD2A, ZZEF1, FNDC10, DCBLD2, HMOX2, KRT4, LAMTOR4, SLC38A9, MPL, PRMT7, PIN4, CPN2, GPR119, TGFBRAP1, TNK2, RBKS, RGS19, SAMD4A,
MAB21L3, ICA1, WASHC5, TASL, LYSMD2, ARSA, PPP3R2, MTF1, ACP3, MYSM1, MPO, ZNHIT2, MBNL3, CRLF1, CHRNA7, SPOCK1, NAA60, CCDC186, GINS4, TRMT10B, MAD2L1, SVIP, ANKIB1, EVPL, FAM171A2,
ADAM2, RMND1, OR11A1, ITGB3BP, LMX1A, STXBP1, BBLN, STX1B, ANKRD49, UAP1, SOX21, TMEM128, DDT, NEUROD1, REEP6, POU4F3, CSNK2B, REN, ABHD16A, TRAF3IP3, KASH5, YPEL5, GPR68, SFMBT2, OR10S1,
UBR4, IRAK4, NAA10, HOXC13, GLYCTK, RARA, MYO5A, ZBP1, DOK5, OR4B1, PGBD1, GAB2, ANKS6, EIF1AD, MRPL51, MAST4, NKRF, SCN1B, SLC27A5, ARHGDIG, UTS2R, NIF3L1, TEX28, GALNT11, TBXAS1,
GNAZ, NUTF2, INVS, TTC4, TMCC3, KCNC4, EPM2A, MELK, ALLC, PCDHB16, PYCR1, KLC2, GAL3ST4, PHF24, PPIL4, VAC14, OR52L1, EIF5A2, RIGI, SSTR3, TMEM143, MRPS25, ROMO1, SZT2, SEPTIN9,
SYN3, SDHAF3, SMCR8, TAF1B, TASP1, SLC2A3, TAS2R39, LRRC49, AOC2, TIPIN, PKHD1L1, MYPN, SAA1, FIMP1, AIMP1, SCGB1A1, BFSP1, TEX12, SYNE4, ZZZ3, TAF2, MRPS18B, RSRC1, HDAC10, TXNRD3,
WDR18, SLC4A7, CAMSAP1, TFAP2B, ZNF691, GREM2, MARCHF2, LYPD6B, AOAH, MSRB2, ZNF18, GPR157, CAD, TCFL5, SKAP2, TXNDC15, SHPK, ZNF606, BCL7B, MS4A5, EFR3A, LIFR, RTN2, C16orf86, TP63,
TCERG1, ASTE1, PRELID3A, TRPC5, TFEC, DQX1, NCAPH2, ADAM20, WDR76, TRA2A, MEGF10, CNTNAP4, HIF1AN, BCL2L14, GDF7, SCRG1, MRPS12, AZIN2, GNPDA1, GNG3, HSPBAP1, TMED5, FNDC4, FAM168B, CDH23,
IDI1, ARL4C, CBY3, DCAF17, SPZ1, MASTL, TNMD, TBC1D19, DEF6, ZNF770, SLC26A6, MYADML2, SEC23A, TERF2IP, POLR1C, CCKAR, SPMIP3, EXTL3, NAPG, FAM47A, WDR41, RNF112, RRAGA, IL2RG, SIRT5,
SPIRE2, GFRA4, WNT1, HAL, TXK, COMMD9, OBSCN, TTC39B, ART5, PIGC, TXNL4B, CDK5, PLEKHO2, EHBP1, REEP1, ARMH3, ZC4H2, SNAP91, REC114, COQ10A, PRPF8, PMM1, MCC, POLRMT, GLRX,
SIRT1, COL19A1, VAMP1, TAS1R2, SLC47A1, SLC35H1, PLGRKT, LRRC69, IRGQ, INPP5E, RND1, ITIH1, GUCA2A, EGLN2, L2HGDH, RECQL4, DYNC1I1, ZFAND4, ALKBH2, ALKBH4, PAGR1, PABPC4, MAFG, NDUFAF2, PAX8,
COIL, HERC2, GUCA1B, PGAP4, GHSR, FSTL3, UBAC1, MRPL44, SC5D, ABLIM2, ZNF106, ABCD2, NDUFA8, AP4E1, ROR2, ADRA1A, BMPR1B, HOGA1, SEC11C, GLS2, EXD1, RSPO4, TSGA10IP, STK35, MGST3,
HOXA9, PIK3C2A, MAGI3, DENR, ADGRG3, PRMT9, ESPNL, LIN28A, DCPS, KCNA3, FAM149B1, DEPDC5, SEC31A, FDXACB1, ARHGEF37, MTF2, KREMEN2, FZD9, ZNF383, ACSL6, NKAIN1, SPRTN, SIRT3, ETV3, NKIRAS1,
LMAN2, NKAIN2, COPS8, SCNN1B, SNPH, TMIE, GDF2, LRRC27, FHL5, CD46, UNC5C, CBFA2T2, MAPK6, FUT1, NUFIP2, IARS2, KCTD18, RBCK1, HDHD2, CIAO3, ZFYVE19, KCNAB3, EIF2B4, HMGCLL1, LKAAEAR1,
USP49, IRF9, CLTA, KIF3B, MRPL45, RFX7, PIEZO2, PPIP5K2, LRRC75B, BLNK, SLC9A6, ZNF226, SLC7A2, RMC1, SLC39A8, HTR7, SMIM20, CDCP1, GZMH, ABCF1, ZNF560, RNPS1, CIAPIN1, RRP12, VPS26C,
TH, KBTBD2, SLC24A2, DFFA, CLEC12B, RTP4, TMEM230, RHBDD3, CEP250, FAHD1, CLN8, RALGAPA2, STX8, LPAR3, MTMR3, NDST3, TMEM42, TMEM192, CHCHD6, KBTBD3, SH2D3C, ATPAF2, OR1S1, ING5, MCOLN1,
APOB, SRP68, POGLUT1, SELE, BCL7C, ULK1, C2orf68, ALDH1L2, CSRP3, LYPLA2, KIF21B, SIGLEC9, KLHL1, PPP4R1, GTF2F2, SYNCRIP, ZNF638, SSBP2, HORMAD2, RRAGB, DDX28, LNX1, CRH, SWSAP1, CLASP1,
RNF208, HYAL2, SLC35F6, YJU2B, CSRNP1, LSM4, TNPO2, RBMX2, BEST1, TEX35, FEM1A, PDK3, METTL6, PRSS46P, KRT79, ACKR1, PIGO, MTUS2, MSR1, MYF6, CTRB2, NAA20, NCK1, MRGPRF, MSH2,
PNPT1, ETV6, GAREM2, TMEM202, TESMIN, CCDC22, IFNB1, PCTP, RABGEF1, NUDT9, LYNX1, LRRC24, CSNK1G2, TTC24, TMEM147, TCL1A, SCEL, PEX10, SSTR1, KLK3, VPS18, JARID2, WIZ, CLEC6A, STAP2,
ZNF274, EPS15L1, ECSIT, PTGFR, PLCXD2, ADPRHL1, RAB9B, BAMBI, TBC1D10B, SHMT2, DTX2, PCDHAC1, CCS, GLUD1, TEDC2, ZP2, MYBPH, TSEN2, UQCRHL, USP20, S1PR2, FLOT2, SLC25A53, MMRN2, PPP1R35,
TKFC, ACAP1, RNF185, MOAP1, PRR14L, CCDC159, RIPK1, TRAPPC1, TMEM139, ATMIN, FGF4, DAXX, DNAJC5G, DIS3L, CDKN2B, TMEM59L, KIF26B, AP1M1, GJA3, SHROOM2, UBASH3B, ADGRA2, KCNS3, TBATA, RNASEH2A,
PXYLP1, SLX4, HSPB2, OR4D5, DENND4B, TMEM169, DENND1C, PKN1, GGCT, CNOT6, ADPGK, TRIM25, TRPM1, POMK, PMS2, FBXO27, NVL, ROR1, ANKRD46, OLFML2B, LPIN3, KGD4, PAX4, TRPV6, ZNRF2,
NDUFA5, GTF2B, CYB561A3, RAP1GAP2, LIG1, GPR174, PACSIN3, NDUFS6, KCNC2, ZFYVE9, EEA1, NDUFB5, RNF151, GPT, LYZL1, GLE1, DOCK9, BCAT2, SEPTIN6, G3BP1, UGT2B10, TNFRSF12A, ROBO2, PIK3AP1, C3orf38,
SMIM19, CAMP, PPP2R5E, PCDHAC2, TIGD5, UCK2, NUBP1, CDKN3, TEPSIN, HDLBP, GFM2, LOC152586, HIVEP1, PCDHA7, ARMCX5, LY75, RLN3, TBC1D30, SDHD, RNF216, APLF, SLC39A9, KIF1A, C18orf54, KATNIP,
USP16, CCDC8, DPY30, MRPL47, ITFG1, TMEM114, COQ5, PCDHB12, ANKRD35, ZNF346, CACNA1C, CIMAP1D, CIT, FTO, YWHAH, GPR33, TNK1, ACBD6, DPF2, EEF1E1, BCL2L12, ALKBH6, NUMA1, RANBP17, CDC34,
DCUN1D3, ELOC, AKR1C3, MRPL11, GLIS2, DEPP1, FOXI2, TSPEAR, LGR5, CCDC85A, ST8SIA5, ADCY3, HSF2, ZNF654, ILF2, SOAT2, CEP290, FBXO2, HCN1, NPAS1, SPMIP8, MYDGF, SLC38A5, NDUFB3, TAX1BP1,
ARL14, ETHE1, BABAM1, H2BC7, GPAA1, SDR39U1, ACRV1, ZC3HC1, TRNAU1AP, SPTY2D1, MANEA, SUCNR1, CAMTA1, GCGR, SEPHS1, GPS2, CCL21, MAPK3, USP8, RAB4A, SLC9A4, TUBD1, SOCS5, PDRG1, PRICKLE3,
SMIM1, CACNG1
